Organism: Mus musculus
Source: Enrichr library MGI Mammalian Phenotype Level 4 2024
Set type: genes associated with a phenotype
Resource: http://www.informatics.jax.org/

Genes (27):
Fgf2, Oxt, Clcnka, Ptger2, Bmal1, Ace, Avpr1a, Lep, Adra1a, Cyp11b1, Agtr1a, Dusp1, Ppara, Adra1d, Agt, Kcnj8, Slc9a3, Rgs5, Npr3, Ace2, Slc39a8, Stk39, REN, Npas2, Abcc9,
Oxsr1, Klf3

Gene set: Hypotension MP:0001596
